FMOD
Homo sapiens, miEAA, NPInter mature

microRNAs (11):
- hsa-miR-656-3p
- hsa-miR-4293
- hsa-miR-3163
- hsa-miR-532-3p
- hsa-miR-2054
- hsa-miR-544b
- hsa-miR-188-3p
- hsa-miR-377-3p
- hsa-miR-4299
- hsa-miR-1284
- hsa-miR-138-2-3p
